Relations of Homo sapiens THAP8 in curated interaction databases, through Pathway Commons

THAP8 interacts with ALCAM (BioGRID) [PMID 33961781]; ATP5IF1 (BioGRID) [PMID 33961781]; BBLN (IntAct/BioGRID) [PMID 26186194, 28514442, 33961781]; CEP44 (BioGRID) [PMID 33961781]; CORO1B (BioGRID) [PMID 33961781]; CYRIB (BioGRID) [PMID 33961781]; DYNLL1 (IntAct/BioGRID/HPRD) [PMID 16169070]; EML3 (BioGRID) [PMID 33961781]; HNRNPH1 (BioGRID) [PMID 26760575]; LASP1 (IntAct/BioGRID) [PMID 26186194, 28514442]; MIPOL1 (BioGRID) [PMID 33961781]; MRS2 (BioGRID) [PMID 33961781]; NINL (BioGRID) [PMID 33961781]; NMI (IntAct/BioGRID) [PMID 32296183]; PRMT7 (IntAct/BioGRID) [PMID 26186194, 28514442, 33961781]; PSMG3 (BioGRID) [PMID 33961781]; RAB14 (BioGRID) [PMID 33961781]; SETDB1 (IntAct/BioGRID/HPRD) [PMID 16169070]; SNAP29 (BioGRID) [PMID 33961781]; TFIP11 (IntAct/BioGRID) [PMID 25416956, 31515488]; TKFC (BioGRID) [PMID 33961781]; TMED9 (IntAct/BioGRID) [PMID 21988832]; TOP3B (BioGRID) [PMID 35748872]; TP53 (IntAct/BioGRID/HPRD) [PMID 16169070]; TRIOBP (BioGRID) [PMID 33961781].
THAP8 interacts with UBE2D2 (IntAct/BioGRID) [PMID 26186194, 28514442]; VPS52 (BioGRID) [PMID 33961781].